Organism: Mus musculus
Source: miEAA, GO Annotations indirect mature

microRNAs (11):
mmu-miR-466l-5p, mmu-miR-466d-5p, mmu-miR-1199-5p, mmu-miR-466j, mmu-miR-466m-5p, mmu-miR-466h-5p, mmu-miR-669m-5p, mmu-miR-466n-5p, mmu-miR-466k, mmu-miR-1964-5p, mmu-miR-466i-5p

microRNA set: natural killer cell tolerance induction (GO:0002519)
